Set: caspase3mediated
Species: Homo sapiens
Database: Harmonizome dataset GeneRIF Biological Term Annotations
Set type: biological term
Association: gene-biological term associations from literature-supported statements describing functions of genes
Measurement: association by literature curation

Genes (13):
- BCL2 (BCL2 apoptosis regulator)
- CANX (calnexin)
- CASP3 (caspase 3)
- CDKN1A (cyclin dependent kinase inhibitor 1A)
- GLRX3 (glutaredoxin 3)
- GSN (gelsolin)
- HDAC6 (histone deacetylase 6)
- HSPB2 (heat shock protein family B (small) member 2)
- NCAPH (non-SMC condensin I complex subunit H)
- PRKCD (protein kinase C delta)
- PRNP (prion protein (Kanno blood group))
- PTK2 (protein tyrosine kinase 2)
- TP53 (tumor protein p53)
